I-kappaB kinase/NF-kappaB signaling (GO:0007249)
Danio rerio, FishEnrichr library GO Biological Process 2018

Set type: genes annotated to a Gene Ontology biological process

Genes (10):
chuk, tlr8a, relb, irak1bp1, ikbkg, nfkbil1, tlr9, rigi, rela, rel
